Gene set: UPF3B
Species: Homo sapiens
Database: Harmonizome dataset Pathway Commons Protein-Protein Interactions
Description: UPF3 regulator of nonsense transcripts homolog B (yeast). This gene encodes a protein that is part of a post-splicing multiprotein complex involved in both mRNA nuclear export and mRNA surveillance. The encoded protein is one of two functional homologs to yeast Upf3p. mRNA surveillance detects exported mRNAs with truncated open reading frames and initiates nonsense-mediated mRNA decay (NMD). When translation ends upstream from the last exon-exon junction, this triggers NMD to degrade mRNAs containing premature stop codons. This protein binds to the mRNA and remains bound after nuclear export, acting as a nucleocytoplasmic shuttling protein. It forms with Y14 a complex that binds specifically 20 nt upstream of exon-exon junctions. This gene is located on the long arm of chromosome X. Two splice variants encoding different isoforms have been found for this gene. [provided by RefSeq, Jul 2008] (NCBI Entrez Gene Database, 65109)
Link: http://www.ncbi.nlm.nih.gov/gene/65109
Set type: interacting protein
Association: protein-protein associations from low-throughput or high-throughput protein-protein interaction data
Measurement: association by data aggregation

Genes (97):
- AAAS (aladin WD repeat nucleoporin)
- ALYREF (Aly/REF export factor)
- ANKRD28 (ankyrin repeat domain 28)
- BEND3 (BEN domain containing 3)
- CAND1 (cullin associated and neddylation dissociated 1)
- CASC3 (CASC3 exon junction complex subunit)
- CIAO1 (cytosolic iron-sulfur assembly component 1)
- COPS5 (COP9 signalosome subunit 5)
- CUL5 (cullin 5)
- DCP1A (decapping mRNA 1A)
- DCP2 (decapping mRNA 2)
- DDX39B (DExD-box helicase 39B)
- EIF4A3 (eukaryotic translation initiation factor 4A3)
- EIF4G1 (eukaryotic translation initiation factor 4 gamma 1)
- EIF6 (eukaryotic translation initiation factor 6)
- EXOSC2 (exosome component 2)
- EXOSC4 (exosome component 4)
- FUCA1 (alpha-L-fucosidase 1)
- HBB (hemoglobin subunit beta)
- HECW2 (HECT, C2 and WW domain containing E3 ubiquitin protein ligase 2)
- HNF4A (hepatocyte nuclear factor 4 alpha)
- HNRNPA1 (heterogeneous nuclear ribonucleoprotein A1)
- HNRNPC (heterogeneous nuclear ribonucleoprotein C)
- ITGB3BP (integrin subunit beta 3 binding protein)
- MAGOH (mago homolog, exon junction complex subunit)
- MARK1 (microtubule affinity regulating kinase 1)
- MARK2 (microtubule affinity regulating kinase 2)
- MARK3 (microtubule affinity regulating kinase 3)
- MCRS1 (microspherule protein 1)
- NCBP1 (nuclear cap binding protein subunit 1)
- NCBP2 (nuclear cap binding protein subunit 2)
- NUP107 (nucleoporin 107)
- NUP133 (nucleoporin 133)
- NUP153 (nucleoporin 153)
- NUP155 (nucleoporin 155)
- NUP160 (nucleoporin 160)
- NUP188 (nucleoporin 188)
- NUP205 (nucleoporin 205)
- NUP210 (nucleoporin 210)
- NUP214 (nucleoporin 214)
- NUP35 (nucleoporin 35)
- NUP37 (nucleoporin 37)
- NUP42 (nucleoporin 42)
- NUP43 (nucleoporin 43)
- NUP50 (nucleoporin 50)
- NUP54 (nucleoporin 54)
- NUP58 (nucleoporin 58)
- NUP62 (nucleoporin 62)
- NUP85 (nucleoporin 85)
- NUP88 (nucleoporin 88)
- NUP93 (nucleoporin 93)
- NUP98 (nucleoporin 98 and 96 precursor)
- NXF1 (nuclear RNA export factor 1)
- PABPC1 (poly(A) binding protein cytoplasmic 1)
- PARN (poly(A)-specific ribonuclease)
- PDP1 (pyruvate dehydrogenase phosphatase catalytic subunit 1)
- POLDIP3 (DNA polymerase delta interacting protein 3)
- POM121 (POM121 transmembrane nucleoporin)
- PPIB (peptidylprolyl isomerase B)
- PPP6R3 (protein phosphatase 6 regulatory subunit 3)
- PRKCI (protein kinase C iota)
- PYM1 (PYM1 exon junction complex associated factor)
- RAE1 (ribonucleic acid export 1)
- RANBP2 (RAN binding protein 2)
- RBBP6 (RB binding protein 6, ubiquitin ligase)
- RBM45 (RNA binding motif protein 45)
- RBM8A (RNA binding motif protein 8A)
- RNPS1 (RNA binding protein with serine rich domain 1)
- RPL7A (ribosomal protein L7a)
- RPS6 (ribosomal protein S6)
- SAP18 (Sin3A associated protein 18)
- SART1 (spliceosome associated factor 1, recruiter of U4/U6.U5 tri-snRNP)
- SEH1L (SEH1 like nucleoporin)
- SMG1 (SMG1 nonsense mediated mRNA decay associated PI3K related kinase)
- SMG5 (SMG5 nonsense mediated mRNA decay factor)
- SMG6 (SMG6 nonsense mediated mRNA decay factor)
- SMG7 (SMG7 nonsense mediated mRNA decay factor)
- SNRPA1 (small nuclear ribonucleoprotein polypeptide A')
- SRRM1 (serine and arginine repetitive matrix 1)
- SRSF1 (serine and arginine rich splicing factor 1)
- STAU1 (staufen double-stranded RNA binding protein 1)
- THRAP3 (thyroid hormone receptor associated protein 3)
- TOP2A (DNA topoisomerase II alpha)
- TPR (translocated promoter region, nuclear basket protein)
- TTC19 (tetratricopeptide repeat domain 19)
- UBC (ubiquitin C)
- UCHL1 (ubiquitin C-terminal hydrolase L1)
- UPF1 (UPF1 RNA helicase and ATPase)
- UPF2 (UPF2 regulator of nonsense mediated mRNA decay)
- UPF3A (UPF3A regulator of nonsense mediated mRNA decay)
- USP20 (ubiquitin specific peptidase 20)
- USP21 (ubiquitin specific peptidase 21)
- USP48 (ubiquitin specific peptidase 48)
- UTRN (utrophin)
- WBP11 (WW domain binding protein 11)
- XRN1 (5'-3' exoribonuclease 1)
- XRN2 (5'-3' exoribonuclease 2)
